# 6-HYDROXYMELATONIN

Organism: Homo sapiens
Source: DSigDB
Evidence: PubChem bioassay activity

Targets (6):
- EHMT2 (euchromatic histone lysine methyltransferase 2): Potency 19.9526 uM
- GLS (glutaminase): Potency 1.9953 uM
- ARSA (arylsulfatase A): Potency 37.933 uM
- CYP1A2 (cytochrome P450 family 1 subfamily A member 2)
- GFER (growth factor, augmenter of liver regeneration)
- RACGAP1 (Rac GTPase activating protein 1): IC50 52.26 uM
